Death Receptor Signaling
Homo sapiens, Harmonizome dataset Reactome Pathways 2024

Link: https://reactome.org/PathwayBrowser/#/R-HSA-73887
Set type: pathway
Association: protein-pathway associations from curated pathways
Measurement: association by literature curation

Genes (155):
AATF, ABR, ADAM17, AKAP13, APH1A, APH1B, ARHGDIA, ARHGEF1, ARHGEF10, ARHGEF10L, ARHGEF11, ARHGEF12, ARHGEF15, ARHGEF16, ARHGEF17, ARHGEF18, ARHGEF19, ARHGEF2, ARHGEF26, ARHGEF3, ARHGEF33, ARHGEF35, ARHGEF37, ARHGEF38, ARHGEF39,
ARHGEF4, ARHGEF40, ARHGEF5, ARHGEF6, ARHGEF7, ARHGEF9, BAD, BAG4, BCL2L11, BEX3, BIRC2, BIRC3, CASP10, CASP2, CASP3, CASP8, CFLAR, CHUK, CLIP3, CYLD, ECT2, FADD, FAS, FASLG, FGD1,
FGD2, FGD3, FGD4, GNA13, HDAC1, HDAC2, HDAC3, IKBKB, IKBKE, IKBKG, IRAK1, ITGB3BP, ITSN1, KALRN, LINGO1, MADD, MAG, MAGED1, MAP3K7, MAPK8, MAPKAPK2, MCF2, MCF2L, MIB2, MYD88,
NCSTN, NET1, NFKB1, NFKBIA, NGEF, NGF, NGFR, NSMAF, OBSCN, OMG, OPTN, OTUD1, OTUD7B, OTULIN, PLEKHG2, PLEKHG5, PRDM4, PREX1, PRKCI, PSEN1, PSEN2, PSENEN, RAC1, RACK1, RASGRF2,
RBCK1, RELA, RHOA, RIPK1, RIPK2, RNF31, RPS27A, RTN4, RTN4R, SHARPIN, SMPD2, SMPD3, SORCS3, SOS1, SOS2, SPATA2, SPPL2A, SPPL2B, SQSTM1, STUB1, TAB1, TAB2, TAB3, TAX1BP1, TBK1,
TIAM1, TIAM2, TNF, TNFAIP3, TNFRSF10A, TNFRSF10B, TNFRSF10D, TNFRSF1A, TNFSF10, TRADD, TRAF1, TRAF2, TRAF6, TRIO, UBA52, UBB, UBC, UBE2D1, UBE2D2, UBE2D3, UBE2L3, ULK1, USP2, USP21, USP4,
VAV1, VAV2, VAV3, XIAP, YWHAE
